# MP_ADIPOSE_TISSUE_PHENOTYPE

Organism: Mus musculus
Source: MSigDB 2026.2.Mm, Mammalian Phenotype Ontology

the observable morphological and physiological characteristics of mammalian fat tissue that are manifested through development and lifespan

Members (1409):
Asap1 Sis Chn1 Cd14 Zg16 Gh Sik3 Rps9 Rdm1 Pfkm Jmjd8 Gpr101 Agt Ech1 Setd1a Plekhn1 Sik1 Col1a1 Nucks1 Hexb Psmb10 Agtr2 Fst Prdx3 Csmd3
Abhd16a Cspg4 Lysmd1 Pde3b Mcrip2 Pyy Brca1 Sln Rbl1 Syne2 Gtf2ird1 Serpine1 Ccnd2 Dhx57 Sun1 Ppp1r11 Lztfl1 Htr4 Ptpn11 Angptl4 Cyb561 Syce2 Slc5a10 Mpg Ppp2r5c
Plau Dok1 Rapgef3 Clps Pfdn5 Arsb Tmem161b Eif3m Agl Grm5 Mtfmt Prkab1 Slc32a1 Osbpl3 Cyp17a1 Polb Opa3 Npy5r Plb1 Gnl1 M1ap Chchd3 Phkb Kl Fshr
Foxo1 Mad2l1bp Atrn Lingo2 Taf7l Camkk2 C1ql4 Rab18 Galnt18 Copb2 Zeb1 Gpr55 Ltbp1 Rbpms2 Ly86 C1qtnf2 Pcna Miga2 Fads1 Tgfa Aqp7 Mep1a Zmym2 Or4m1 Tnf
Bbs12 Pnliprp1 Pigz Ank2 Ebf2 Brd2 Opa1 Unc5c C3ar1 Rwdd1 Iqcb1 Nup205 Adrb2 Rtkn Net1 Lmna Irag1 Arv1 Hnf1a Rrbp1 Iah1 Gm16364 Thoc1 Tox2 Dbn1
Ube3a Kmt5b Ankrd9 Clec3a Grik1 Khsrp Fech Socs2 Sc5d Clpp Plac8 Naa10 Uchl1 Afap1l2 Kbtbd2 Ino80d Rrm2b Slc2a4 Pgbd5 Htr2b Il12rb1 Lpin2 Crybg1 Gpr50 Fancl
Bckdhb Wdr13 Elmod2 Ppp1r3c Nipbl Mettl26 Wrn Npy6r Slc20a2 Ripk1 Mtor Ces1g Arnt2 Mecp2 Cnr1 Gusb Appl1 Gsto1 Kcnj11 Npepps Sod1 Dmbx1 Cav1 Aspa Nr2c2
Pttg1ip Rgs5 Bbs1 Letmd1 Rasgrf1 Lefty1 Gsk3a Sirt3 Popdc1 Arhgef11 Aqp1 Gnrh1 Cnot4 Crtc2 Sox9 Insig1 Adipor2 Ffar4 Tlr5 Naxd Duox2 Abhd6 Acad8 Enox1 Pmel
Adamts17 Trf Npffr2 Saa3 Slc6a19 Ccny Arid5b Crebbp Ptgr1 Gdap2 Ccdc198 Zfp52 Pip4k2b Fam81b Npc1 Cd209d Mir378a Selenov Ddit3 Smc6 Slc24a3 Prmt7 Cmklr2 C9orf72 Grm8
Cep89 Nudt6 Qrfp Atf4 Pcx Adcyap1 Cep128 Eif4g1 Rcan2 Sel1l2 Tusc2 Fndc9 Lrrc8c Pak1 Pla2g1b Nptn Glra1 Nudt16l1 C1qtnf9 Dsg4 Phf6 Plaat1 Slc25a48 Slc30a7 Camkmt
Pdyn Lef1 Clcnka Ins2 Prlhr Zfp746 Tmem108 Spg11 Cacna2d2 Prxl2a Txnip Phyh Bcat2 Prkar2b Plscr1 Timm50 Ncoa1 Gadd45g Nutm1 Ccar2 Hrh3 Ercc1 Cnot3 Hbs1l Rspo1
Runx3 Klf15 Pik3c2a Ninj2 Zfp629 Mir22 Cbl Bmncr Tmtc2 Mir92b Dgat2 Dync1i2 Slc51b Slc2a6 Kcne1 Hectd3 Kti12 Abca7 Tnik Scarb2 Dynlrb2 Oprm1 Adck2 Ccdc93 Gt(ROSA)26Sor
4930591A17Rik Coprs G0s2 Osbpl11 Foxk2 Ankrd26 Fbn1 Commd3 Ddr2 Susd6 Kcnn1 Ythdc2 Nbas Hs3st3a1 Ppard Map2k2 Cybc1 Unc79 Acacb Pcif1 Esco1 Ccdc122 Amer1 Tlr4 Nsd3
Adora2a Myoz1 Myo15a Ryr1 Akt1 Cystm1 Iqsec3 Stk10 Rab28 Tspan9 Elp1 Fto Camsap3 Trpv1 Erap1 a Jund Ddit4l Safb2 Edar Aldh18a1 Fmo5 Irx3 Irs1 Ehd2
Actb Chrnb2 Erlec1 Myc Hsd17b1 Gpr26 Cltrn Vps25 Mapk8 Cmtr2 Wwtr1 Tacr3 Cisd2 Zfp251 Stat5b Hhatl Ccdc80 Peli3 Epx Fcor Mchr1 Hadhb Gpr68 Rarb Sag
Mfn2 Ly6a Impact Hif1an Pttg1 Gpat3 Slc52a2 Slc25a21 Prdx5 Dcaf15 Pcyox1l Fmo3 Lpo Rab6b Qrsl1 Cdkal1 Mir188 Vsig4 Akr1b7 Gpm6a Rabl2 Fndc3a Sod2 Arfip2 Cand2
Tgfbr2 Gas2l2 Grm1 Adgra1 Nup62 Hr Tyk2 Lgals12 Rreb1 Adipoq Abcg5 Mmaa Fbf1 Crhr2 Kbtbd8 Ghsr Mturn Fgl1 Sema4d Zfp462 Esrra Tmprss15 Tmco6 Tbc1d1 Ncbp3
Npr3 Ncor1 Rps6ka3 Otud3 Mettl24 AU040320 Cux1 Gpd2 Foxp2 Cdh23 Fbxw10 Chrm3 Ndufa10 Pdss2 Igfbp3 Faf1 Bbs5 Prob1 B4galt1 Zdhhc19 Cidec Mcoln1 Ssh2 Tnni2 Map3k14
Mpv17l2 Clock Trim35 Wnt2 Pex3 Usp31 Prkab2 Mrps22 Mid1 Nadk Kmt2b Prlr Lmod1 Dnai2 Apol6 Slc25a30 Stat5a Eif4ebp1 Nexmif Cyb5r4 Snn Or12d17 G2e3 Cpap Angptl8
Gpr15 Krtap17-1 Slc3a1 Cbx6 Tulp3 Agr2 E2f3 Lmln Asah1 Pik3c2g Eomes Fabp5 Mc2r Lrrn3 Adprs Mc4r Ncoa6 Itch Bco2 Kctd7 Ppargc1a Neb Lypd3 Apoc3 Akap9
Fadd Tkt Nsun2 Bmal1 Pde10a Il1r1 Slc29a3 Dcun1d3 Hadh Zfp593 Arl6 Rdh1 Ache Nts Nhlh2 Vcpip1 Crtc1 Tead1 Gip Pamr1 Ces1d Wars2 Trim66 Ppargc1b Efr3b
Itih5 Clec2h Stag1 Gna14 Klb Entpd6 Ewsr1 Chad Snap25 Abcd3 Tnks Uggt2 Prdm4 Alkbh7 Dusp1 Npy Hdgfl3 Scg5 Dnajb4 Rhbdf2 Rhobtb3 Sec24a Natd1 F7 Flt4
Carm1 Mylk4 Ncoa3 C3 Nlrp3 Slc38a10 Snx11 Mir129-2 Gnl2 Ror2 Spidr Ptpn2 Grik4 Trip13 Pxk Xxylt1 Lcorl Leprot Cabp1 Rbm45 Plin2 Lactb2 Npy1r Abhd8 Sox8
Rplp1 Tub Pitx3 Cnot6l Greb1l Adra1b Prep Col5a3 Gimap6 Drd2 Anxa1 Becn1 Arpc2 Arhgap1 Polg Mcm2 Pcdh18 Wdr11 Arid4b Baz2b Ccl2 Col1a2 Ldlr Vldlr Lyplal1
Tg Sergef Phf20l1 Rai1 Pnn Anapc7 Agrp Scara5 Tnks2 Ntrk2 Tmem132a Mir485 Mark2 Fam163a Gprc6a Pfkp Stra6 Dlk1 Crbn Eepd1 Pik3r1 Rsu1 Traj18 Nrxn1 Cidea
Znfx1 Usp33 Retnlb Skap1 Preb Secisbp2l Mmp14 Stard13 Tmem260 4930447C04Rik Slc5a2 Fam120a Zbtb48 Trafd1 Serpina3c Dlgap4 Cbx4 Sgms1 Eif4h Chaserr Kcnab2 Braf Pthlh Swt1 Ercc2
Gpr37 Cyp19a1 Apmap Sirt6 Kansl1 Prlh Ecscr Mrap2 Lpin1 Ces5a Socs3 Abhd11 Aadacl4 Zfand5 Dus2 Snap47 Ccl25 Idua Hdc Micu1 Hacd2 Trarg1 Sh3pxd2b Clic5 Sufu
Myog Gabrg3 Foxn4 Foxc2 Nr1d1 Epb41l1 Aspm Foxj3 Gcgr Ssbp2 Ebf1 Shbg Crtc3 Stmn2 Zmynd8 Slc13a5 Trp53 Arhgap5 Dmd Zhx3 Lpl Cacna1c Sim1 Dock9 Slc30a5
Psip1 Atp6v0b Pde1a Micu3 Ghrh Alox5 Tbl1xr1 Pgf Sgms2 Adrb3 Eif6 Rmi1 Wdtc1 Syk Xdh Aebp1 Pds5a Lgr4 Pnlip Pik3ca Htra2 Gzf1 Lpin3 Slc16a13 Cdipt
Kdm3a Nr2e1 Dbi Alms1 Ttbk1 Slc25a25 Mlx Trappc10 Dnajc15 Lncpint Rgn Hmgcs2 Dnd1 Pfn1 Ppp1r3g Cebpb Tceal1 Bcl2l11 Gamt Hook3 Ppp1r3a Vipr2 Eps15l1 Lnpep Opn3
Bag3 Lcn2 Gpsm1 Dnase1l2 Gpr45 Prpf31 Drd3 Dll1 Epas1 Izumo1r Acadvl Alpl Zcchc2 Nans Bsx Tmsb10 Cldn12 Spart Pkn1 Tnk1 Whrn Slc40a1 Gatm Krt71 Sox21
Tle3 Prc1 Sfrp1 Stag3 Ric8a Myh1 Dus1l Oma1 Dsg3 Il11 Fos Ccdc8 Tex261 Sertad2 Nr1h4 Mars2 Tnn Tial1 Cplane1 Ksr2 Timm21 Ghrhr Cyb5d1 Pycr2 Hspbap1
Nos3 Ark2n Rnf43 Exoc3 Cyp11b1 Ide Efemp1 Cebpz Ptp4a2 Shisa7 Fabp2 Dclk2 Trex1 Smc3 Hmga2 Hrh1 Sik2 Ace2 Ctf1 Jdp2 Gucy2c Arsj Slc37a1 Gngt2 Minar2
Zdhhc13 Ncor2 Rassf9 Npy2r Gpr21 Pitx1 Ivl Dmp1 Zmpste24 Trib1 Plin1 Tspan13 Pcsk1 Pitpna Gpr61 Ikbkg Ppa1 Slc25a15 P2ry14 Ttc7 Cyp27b1 Pkp1 Pias2 Rrp36 Gda
Cox7a2l Cnot7 Vps13b Mocos Inpp5a Ydjc Atp8b1 Cyth3 Cby1 Slc27a5 Scd1 Col2a1 Pon3 Ghr Agpat1 Mir30a Adpgk Cdkn1c Ifrd1 Camk1d Angptl6 2300002M23Rik Pam Clcnkb Slc5a7
Prr5 Ahnak Sst Tom1l2 Ltbp3 Lst1 Adig Sirt1 Slc12a2 Foxa3 Vegfb Plaat3 Pbx3 Ogt Dipk1a Ehf Agpat2 Sox18 Zfp36 Khk Gpr82 Lgi1 Mss51 St18 Gabbr1
Camk2b Ffar3 Apoe Usp15 Ubb Mbd5 Tmem9b Alg9 Lin28a Gk5 Plin5 Skic8 Gm94 Ceacam2 Tmem248 Prkca Elmod1 Tns2 Pigf Helq Taf5 Topors Ostm1 A430005L14Rik Pnpla3
Cartpt Prmt3 Dnajc3 Oca2 Prox1 Herc2 Asb2 Gdf3 Neurl4 Mc3r 4921536K21Rik Agpat4 Nbea Selenom C1qtnf1 Clcn3 Trim29 Mtmr14 Gmps Serpina12 Tsc22d3 Tlr2 Lbr Morrbid Chd2
Col4a5 Sqstm1 Atp6v0a1 Dlg4 Msi2 Prkg1 Edn2 Chsy3 Edem1 Plvap Stim1 Kazn Fyttd1 Rsbn1 Npy4r Ppm1l Hrc Dazap1 Adamts16 Plac9 Gkn2 Magel2 Gtf2a1 Tsn Atl2
Cmpk2 Cygb Cdkn1b Ccdc92 Selenoh Csf2 Cers6 Smad2 Cibar1 Arl10 Pds5b Calm1 Cep250 Pomc Trim10 Lipa Tmeff2 Ap4e1 Slc29a1 Mogat2 Nmu Phf20 Creb3 Pnpla2 Ypel4
Gpr65 Mpzl2 Zfp467 Terf2ip Ankrd10 Tpgs2 C2cd5 Mboat4 Mlxipl Gfi1b Tbc1d4 Rep15 Cpt1c Akt2 Ccdc3 Esr2 2210408I21Rik Rad23b Ash1l Alg13 Dnm3os Fut4 Ube3c Traf2 Mcu
Tusc1 Atp5if1 Pdia6 Ucp3 Irak2 Stau2 Sat1 Gemin4 Epg5 Enpp1 Dmxl2 Tmem129 Sprtn Pknox1 Supt7l Samd4 Trappc9 Pck1 Dpp8 Brs3 Plekhm1 Ap1s2 Zfp516 Fgf10 Itprid2
Slc25a24 Pdzd8 Rimklb Eif2ak1 Ogdh Tram1 Adamts1 Id4 Htr2c Aida Gabra2 Tars3 C5ar2 Usp13 Kmt2e Heca Cln6 Adrm1 Clrn2 Tk2 Fstl3 Amacr Ppara Pgap4 Acbd5
Orc1 Lepr Eif1ad Fabp3 Emc3 Scube3 Nmur2 Plscr3 1700008P02Rik Khdrbs1 Herc1 Zfp92 Scp2 E2f1 Gpr39 Bbs4 Retsat Stk32c Atp6ap2 Insr Cyp4x1 Cep19 Rras2 Acer1 Grm3
Nqo1 Phex Rhbdf1 Dgat1 Rgs4 Gfra2 Ubr1 Prkcq Cd300lg Bicral Neil1 Ntsr1 Kash5 Ddx51 Prkag2 Tspoap1 Enam Trpa1 Zbtb22 Lman2 Emc8 Ube2j2 Cebpd Dock7 Acta1
Nox3 Gxylt2 D630045J12Rik Foxo6 Smtn Ufl1 Vil1 Rcan1 Fastkd3 Gng3 Enho Krt75 Umod Tenm4 Myo6 Terc Tle4 Dennd5b Smdt1 Padi3 Azgp1 Ifrd2 Cdc27 Lrig1 Cdkn1a
Abhd15 Ush1c Bbs2 Shh Mllt3 Bhmt Aktip Vgf Mgme1 Sdc3 Dnmt3a Chst10 Glp1r Brms1l Ar Mfsd2a Ube2j1 Atxn2 Duoxa2 Anxa13 Selenok Cd36 P3h1 Cacna1s Cep112
Nhp2 Plin3 Cavin3 Ghrl Mta2 Tmem68 Hmgn1 Slurp2 Borcs6 Ksr1 Jmjd4 Mtarc2 Pnrc2 Bub1b Hat1 Rxfp4 Adcy3 Mindy2 Lmod3 Mtmr1 Zbtb16 Hsd11b1 Ucp1 Il31ra Myl3
Tmub1 Gm26330 Jup Ldha Mmp19 Pfas Gpam Hsd17b3 Pstpip2 Gnas Sorbs1 Cox7a2 Gpbar1 Snrk Kiss1r Mras Reep1 Eif2b5 Tmem63c Twist2 Sec61a1 Lncenc1 Angptl3 Tfap4 Pou3f2
Abcg8 Tmem72 Manf Tatdn3 Id2 Phip Prkce Usp20 Sptb Kat6b Tat Lgals3 Acot13 Fam13a Tcf20 Fen1 Ace Alg8 Megf6 Maf1 Mmp20 Htr6 Ctdspl2 Clec11a Htr1b
Wnt10a Gpr12 Acvr1c Ptgs2 Trp53inp1 Spn Ckb Fcrl2 Agtrap Slurp1 Klf3 Gmds Bckdk Gpr22 Rln3 Hint2 Notum Gnaz Ptpn1 Fzd3 Penk Sra1 Samd1 Dhcr24 Ces2a
Pnpla7 Mstn Depdc5 Clstn3 Arrdc3 Esr1 Lhcgr Kmt2d Sesn2 Lrp6 F2 Rps6kb1 Steap4 Fam20a Trip10 Bbs9 Cntnap5a Pde8a Lce1f Hkdc1 Lipe Nos2 Gpld1 Gulp1 Zfp202
Pgrmc1 Gng13 Gdf15 Sgsh Lclat1 Emx1 Pth1r Col3a1 Vnn3 Zfp217 Mpv17 Cavin2 Telo2 Kptn Hacl1 Tpgs1 Lrrk1 Cxcl14 Ap1g1 Ccdc7a Otp Tm9sf1 Sec23a Adam32 Prdm14
Ptprd Lpar1 Rbm38 Mark4 Abcg1 Pparg Rad18 Adam12 Osmr Mpzl3 Adipor1 Rgs17 Phf2 Cideb Rec8 Usp38 Elovl5 Sirt7 Alkal2 Mark3 Sh3kbp1 Fhip2b Coq2 Hsf5 Rnf10
Mamld1 Uhrf2 Med25 Ralgapa1 Cebpa Plcb4 Prcp Irs2 Tgfb1 Bscl2 Thra Dkc1 Lyrm2 Chd7 Prdm10 Dgki Il18 Hells Cfap47 Sugct Epm2a Gas7 Arhgap21 Asnsd1 Ube4a
Acot11 Slc15a1 Agbl1 Pum2 Dguok Tmem163 Fgf21 Atm Klhdc2 Trp73 Pals2 Cfap161 Hgsnat Tcf7l2 Aars1 Trim39 Lep Flnb Mfap2 Angptl2 Tchp Eprs1 Edrf1 Alpk2 Cpe
Upb1 Tmem18 Zfp469 Dpt Snrpn Tfeb Igf2bp2 Rusc1 Rps2

Exact source: MP:0005375
